Organism: Mus musculus
Source: Alliance of Genome Resources disease annotations
Evidence codes: IEA electronic annotation; TAS traceable author statement

Associated genes (4):
- Ank1 (ankyrin 1, erythroid): implicated, TAS (Ank1<pale>) PMID:25917818; TAS (Ank1<nb>) PMID:1716634; TAS (Ank1<Rbc2>) PMID:19179303; 1 more | implicated via orthology, IEA based on ANK1 (Hsa)
- Spta1 (spectrin alpha, erythrocytic 1): implicated, TAS (Spta1<sph>) PMID:14451913; TAS (Spta1<sph-ha>); TAS (Spta1<sph-2Bc>) PMID:6234993; 1 more
- Epb42 (erythrocyte membrane protein band 4.2): implicated, TAS (Epb42<tm1Llp>) PMID:10359562
- Add2 (adducin 2): implicated, TAS (Add2<tm1Llp>) PMID:10485892

Disease: hereditary spherocytosis type 1
A hereditary spherocytosis that has material basis in an autosomal dominant mutation of the ANK1 gene on chromosome 8p11.21.
Identifier: DOID:0110916
Synonyms: ANK1-RELATED CONDITION; ANK1-RELATED DISORDERS; hereditary spherocytosis 1; HS1; SPH; SPH1
Parent terms: is a autosomal dominant disease; is a autosomal recessive disease; is a hereditary spherocytosis
